# ISY1

Organism: Homo sapiens
Source: Harmonizome dataset Pathway Commons Protein-Protein Interactions
Set type: interacting protein
Association: protein-protein associations from low-throughput or high-throughput protein-protein interaction data
Measurement: association by data aggregation

ISY1 splicing factor homolog (S. cerevisiae).  (NCBI Entrez Gene Database, 57461)

Genes (210):
TSLIG3B, RPS4Y2, TFIP11, RPS8, CRYZ, XRCC6, PAXBP1, HNRNPA3, RPS26, NUCLEOLIN, RPS10, UPF1, GEMIN2, RPL4, SSBP1, NME4, RPL8, RPS6, SNRPB, SNRPD3, ILF2, RPS23, CCDC12, SLIRP, SF3B1,
IGF2BP3, RPL27A, SRP14, RPL26L1, SUZ12, H1-10, UBC, HSDL2, EAPP, DBR1, LSM2, RPL23, RPL26, RSRC1, SNRPD2, RPS4X, RPS25, RPS29, DDX1, STRAP, DHX15, RUVBL1, HNRNPA0, HSPA9, RPL23A,
CIRBP, RPL36A, EXOSC4, POLR2E, RPS3A, NCDN, PECR, CD2BP2, RPS24, LSM7, NAA38, PSPC1, RPS9, TIA1, LRPPRC, HNRNPR, DHX37, PLRG1, RPL17, RPS28, PPIH, RPS14, CRNKL1, RNMT, DHX35,
SRP9, TRMT6, SYNE1, DHX38, SUMO2, AQR, FUBP1, IGF2BP2, RPL38, DAZAP1, RPL31, RUVBL2, LSM6, SFPQ, RPS17, DDX6, RPS15A, FBL, HNRNPAB, EHHADH, ECD, TIAL1, PRPF31, XRCC5, DHX9,
YBX1, SNRPA1, KHDRBS1, IGF2BP1, LSM1, USP39, TRMT61A, DDX23, HNRNPH1, HSPA8, C9orf78, CELF2, RTRAF, HNRNPDL, SNRNP200, FUBP3, AAR2, HNRNPA2B1, LIN28B, PRPF8, LSM4, YBX3, POLRMT, CDC5L, CSDE1,
HNRNPA1, TSLIG2, HNRNPD, ZNHIT2, TTC27, NXF1, RBMX, DCXR, EPRS1, SNRPE, RPA1, PPIL1, GEMIN5, POLR3C, G3BP2, RPS3, SF1, XAB2, ERI1, RPL24, PRPF6, QKI, DECR1, EFTUD2, G3BP1,
DHX8, SNU13, RPS11, PRPF19, DUS3L, SNRPD1, RPS13, SSB, EXOSC6, GAPDH, SNW1, SYF2, ILF3, ELAVL1, SAAL1, SNRNP27, TSLIG3A, MSI2, MPO, SRRM1, ACLY, SNRNP40, ZC3HAV1, ALYREF, TSSC4,
RPL22, RPL35, RPS7, PTBP1, RPS18, CPSF1, CDC40, SART1, SYNCRIP, PABPN1, RTCA, A1CF, HNRNPU, CWF19L1, SF3B2, RBM14, HOMER3, C19orf53, PPIE, KARS1, POLR3A, DHRS2, SNRPG, KHSRP, RPS2,
HOMER1, FUS, LSM3, GFAP, RTCB, NONO, TRIM25, BCAS2, CWC15, DARS1

Link: http://www.ncbi.nlm.nih.gov/gene/57461
